GO term: negative regulation of T cell activation via T cell receptor contact with antigen bound to MHC molecule on antigen presenting cell
Species: Macaca mulatta
Database: Gene Ontology annotations
Description: Any process that stops, prevents or reduces the frequency, rate or extent of T cell activation via T cell receptor contact with antigen bound to MHC molecule on antigen presenting cell.
Identifier: GO:2001189
Synonyms: negative regulation of T lymphocyte activation via T cell receptor contact with antigen bound to MHC molecule on antigen presenting cell; negative regulation of T-cell activation via T cell receptor contact with antigen bound to MHC molecule on antigen presenting cell; negative regulation of T-lymphocyte activation via T cell receptor contact with antigen bound to MHC molecule on antigen presenting cell
Parent terms: is a negative regulation of immune effector process; is a negative regulation of immune response; is a negative regulation of T cell activation; is a regulation of T cell activation via T cell receptor contact with antigen bound to MHC molecule on antigen presenting cell
Regulates: negatively regulates T cell activation via T cell receptor contact with antigen bound to MHC molecule on antigen presenting cell
Aspect: biological process
Evidence codes: IEA electronic annotation; ISS sequence or structural similarity

Genes annotated directly (2):
- LILRB1 (leukocyte immunoglobulin like receptor B1): involved in, ISS
- HAVCR2 (hepatitis A virus cellular receptor 2): involved in, IEA
